Organism: Drosophila melanogaster
Source: Gene Ontology annotations
Aspect: cellular component
Evidence codes: IDA direct assay

Genes annotated directly (2):
- Fmr1 (Fragile X messenger ribonucleoprotein 1): located in, IDA PMID:28793261
- Nab2 (Nuclear polyadenosine RNA-binding 2): located in, IDA PMID:28793261

Further genes annotated to more specific terms (41):
AGO2, Aplip1, Arl8, Arp1, Arp10, Blos3, btz, CG42837, CG8004, cup, Dcp-1, DCTN1-p150, DCTN2-p50, DCTN5-p25, Dhc62B, Dhc64C, Dlc90F, eIF4E1, fh, g, Kap3, Khc, Kif3C, Klp64D, Klp68D,
Liprin-alpha, Lis-1, Marf, me31B, milt, Miro, nanos, pcm, pum, Rab1, Sec5, stau, tral, unc-104, Upf1, yps

GO term: neuron projection cytoplasm
All of the contents of a plasma membrane bounded neuron projection, excluding the plasma membrane surrounding the projection.
Identifier: GO:0120111
Parent terms: is a cytoplasm; part of neuron projection
Child terms with annotated genes: dendrite cytoplasm (3); neuronal ribonucleoprotein granule (14); axon cytoplasm (27)
